protein targeting to vacuole
Mus musculus, Gene Ontology annotations

The process of directing proteins towards the vacuole, usually using signals contained within the protein.

Identifier: GO:0006623
Synonyms: protein vacuolar targeting; protein-vacuolar targeting; protein-vacuole targeting; vacuolar protein sorting
Parent terms: is a protein targeting; is a intracellular protein transport; is a vacuolar transport; is a protein localization to vacuole; is a establishment of protein localization to vacuole
Child terms with annotated genes: protein targeting to lysosome (31); protein targeting to vacuolar membrane (1); protein targeting to vacuole involved in autophagy (17)
Aspect: biological process
Evidence codes: IBA biological aspect of ancestor; IEA electronic annotation; IMP mutant phenotype

Genes annotated directly (1):
- Vps54 (VPS54 GARP complex subunit): involved in, IMP PMID:23708095

Genes annotated directly: involved in, IBA (7):
Vps37c, Ap3d1, Vps37a, Pik3r4, Vps37b, Vps37d, Mon2

Genes annotated directly: involved in, IEA (4):
Vps8, Mon1a, Vps41, Mon1b

Further genes annotated to more specific terms (42):
Ap3b1, Ap4m1, Ate1, Atg14, Becn1, Clu, Gcc2, Gga3, Gnptab, Hdac6, Hgs, Hspa8, Igf2r, Igtp, Irgm1, Irgm2, Kat5, Kcmf1, Lamp2, Laptm5, Lhcgr, Lypla1, Lyset, M6pr, Nbr1,
Ncoa4, Ndp, Nedd4, Pik3c3, Rab7, Scarb2, Smurf1, Snx16, Sorl1, Sort1, Sqstm1, Ubr4, Vps4a, Vps53, Zdhhc12, Zdhhc19, Zfyve16
